Organism: Mus musculus
Source: miEAA, miRTarBase mature

microRNAs (3):
- mmu-miR-24-3p
- mmu-miR-340-5p
- mmu-miR-34b-5p

microRNA set: Arhgap26
